girdle
Homo sapiens, Harmonizome dataset GeneRIF Biological Term Annotations

Set type: biological term
Association: gene-biological term associations from literature-supported statements describing functions of genes
Measurement: association by literature curation

Genes (19):
ANO5, AQP4, BCL2, CAPN3, CAV3, DAG1, DYSF, EMD, FKRP, LMNA, MTM1, MYOT, RAB27A, SGCB, SGCG, SYTL2, TP53, TRAPPC11, VCP
